Relations of Homo sapiens SNORA30 in curated interaction databases, through Pathway Commons

SNORA30 interacts with SHMT2 (BioGRID) [PMID 22658674].